Organism: Sus scrofa
Source: Gene Ontology annotations
Aspect: biological process
Evidence codes: IEA electronic annotation; ISS sequence or structural similarity

Genes annotated directly (2):
- PCK1 (phosphoenolpyruvate carboxykinase 1): involved in, ISS; IEA
- IL23A (interleukin 23 subunit alpha): involved in, IEA

GO term: positive regulation of memory T cell differentiation
Any process that activates or increases the frequency, rate or extent of memory T cell differentiation.
Identifier: GO:0043382
Synonyms: positive regulation of memory T lymphocyte differentiation; positive regulation of memory T-cell differentiation; positive regulation of memory T-lymphocyte differentiation; up regulation of memory T cell differentiation; up-regulation of memory T cell differentiation; upregulation of memory T cell differentiation
Parent terms: is a positive regulation of immune effector process; is a regulation of memory T cell differentiation; is a positive regulation of T cell differentiation; is a positive regulation of immune response
Regulates: positively regulates memory T cell differentiation
